Relations of Homo sapiens ZBTB5 in curated interaction databases, through Pathway Commons

ZBTB5 interacts with BAG4 (IntAct/BioGRID) [PMID 32296183]; BCOR (BioGRID) [PMID 19491398]; CCDC85B (IntAct/BioGRID/HPRD) [PMID 16189514]; CDC16 (IntAct/BioGRID) [PMID 28514442, 33961781]; CHD3 (BioGRID) [PMID 28977666]; CHD4 (BioGRID) [PMID 28977666]; DCLK2 (IntAct/BioGRID) [PMID 32707033]; DCX (IntAct/BioGRID) [PMID 25416956, 32296183, 33961781]; EGLN3 (BioGRID) [PMID 26972000]; EP300 (BioGRID) [PMID 33051058]; FBXL17 (IntAct) [PMID 30190310]; GOPC (IntAct/BioGRID) [PMID 28514442, 33961781]; GUSBP5 (BioGRID) [PMID 33961781]; HDAC1 (BioGRID) [PMID 33051058]; HDAC3 (BioGRID) [PMID 19491398]; HERC2 (IntAct/BioGRID) [PMID 25476789, 29426014]; HNRNPH1 (BioGRID) [PMID 26760575]; JADE2 (IntAct/BioGRID) [PMID 20211142]; KAT2B (BioGRID) [PMID 33051058]; KAT5 (BioGRID) [PMID 33051058]; KIFC3 (IntAct/BioGRID) [PMID 26496610]; KLHL40 (IntAct/BioGRID) [PMID 28514442, 33961781]; METTL5 (IntAct/BioGRID) [PMID 32296183]; NCOR1 (BioGRID) [PMID 19491398]; NCOR2 (BioGRID) [PMID 19491398].
ZBTB5 interacts with NPRL2 (IntAct/BioGRID) [PMID 28514442, 33961781]; PDZK1 (BioGRID) [PMID 28514442, 33961781]; PDZK1P1 (IntAct) [PMID 28514442]; PML (BioGRID) [PMID 34795231]; PPARG (IntAct/BioGRID) [PMID 20211142]; PTPN5 (IntAct/BioGRID) [PMID 21988832]; RCOR1 (BioGRID) [PMID 33961781]; RSPH1 (IntAct) [PMID 35914814]; S100B (BioGRID) [PMID 33961781]; SEC13 (IntAct/BioGRID) [PMID 28514442]; SIN3A (BioGRID) [PMID 33051058]; SLX4 (BioGRID) [PMID 37071664]; SMG7 (BioGRID) [PMID 29395067]; SNX27 (BioGRID) [PMID 34315543]; SOX2 (IntAct/BioGRID) [PMID 23667531]; SP1 (BioGRID) [PMID 19491398]; ST3GAL3 (IntAct/BioGRID/HPRD) [PMID 16169070]; SWAP70 (IntAct/BioGRID) [PMID 25416956]; TP53 (BioGRID) [PMID 19491398]; TRIM52 (BioGRID) [PMID 33961781]; ZBTB7A (IntAct/DIP) [PMID 26816381]; ZBTB7B (IntAct/BioGRID) [PMID 25416956, 32296183]; ZBTB7C (BioGRID) [PMID 33961781]; ZMYM2 (BioGRID) [PMID 32891193]; ZNF784 (BioGRID) [PMID 33961781].